Organism: Homo sapiens
Source: Harmonizome dataset NURSA Protein Complexes
Set type: protein complex
Association: protein-protein complex associations by identification of protein in complex recovered using IP-MS
Measurement: protein complex by immuno-precipitation followed by mass spectrometry

Genes (74):
CALML5, BTBD8, DDX5, ASAP2, ENTHD1, HSPA1B, DSP, TUBB, DHX29, FLG, TRPT1, TGM3, JUP, TUBA4A, GRM1, GAPDH, EEF1A1, DCD, HSPA8, SIPA1, TOP2A, GTF2I, ENO1, TUBB4B, STRN,
CDSN, HSPA5, MYH9, GPM6B, DHX30, GSTP1, PLEC, RARRES1, PCBP1, DSG1, TUBA1C, HRNR, RBBP7, GASK1B, PKM, HSPA6, TUBB6, TGM1, PRDX1, HNRNPH1, HSPB1, PMS2P1, DDX39A, LRRTM2, MDC1,
ACTG1, TUBA3E, MED1, FLNA, CC2D1B, ANXA2, PKP1, HSP90AB1, ASPRV1, STYXL2, DIDO1, SACK1H, CSTA, CALML3, NUCLEOLIN, LGALS7B, LMNA, SF3B1, CHD1, H2AC7, UBA52, NPM1, CCDC87, TUBB2A

Set: BL3241 (DHX29)
